# activation of cysteine-type endopeptidase activity involved in apoptotic process by cytochrome c (GO:0008635)

Organism: Homo sapiens
Source: miEAA, GO Annotations indirect mature

microRNAs (211):
hsa-let-7a-5p, hsa-let-7b-5p, hsa-let-7c-5p, hsa-let-7d-5p, hsa-let-7e-5p, hsa-let-7f-5p, hsa-let-7g-5p, hsa-let-7i-5p, hsa-miR-1-3p, hsa-miR-106a-5p, hsa-miR-106b-5p, hsa-miR-1207-5p, hsa-miR-122-5p, hsa-miR-1228-3p, hsa-miR-122b-3p, hsa-miR-1251-3p, hsa-miR-1262, hsa-miR-128-3p, hsa-miR-1294, hsa-miR-1304-3p, hsa-miR-1306-5p, hsa-miR-133a-3p, hsa-miR-148a-3p, hsa-miR-148b-3p, hsa-miR-150-5p,
hsa-miR-155-5p, hsa-miR-15b-5p, hsa-miR-16-5p, hsa-miR-17-5p, hsa-miR-181a-5p, hsa-miR-1827, hsa-miR-186-3p, hsa-miR-1915-3p, hsa-miR-192-5p, hsa-miR-193b-3p, hsa-miR-193b-5p, hsa-miR-197-3p, hsa-miR-1976, hsa-miR-202-3p, hsa-miR-20a-5p, hsa-miR-20b-3p, hsa-miR-20b-5p, hsa-miR-21-3p, hsa-miR-21-5p, hsa-miR-2114-5p, hsa-miR-2116-3p, hsa-miR-212-5p, hsa-miR-214-3p, hsa-miR-215-5p, hsa-miR-216a-5p,
hsa-miR-216b-5p, hsa-miR-218-5p, hsa-miR-219b-3p, hsa-miR-22-3p, hsa-miR-221-3p, hsa-miR-2278, hsa-miR-23a-3p, hsa-miR-23a-5p, hsa-miR-24-3p, hsa-miR-26a-1-3p, hsa-miR-26b-5p, hsa-miR-2861, hsa-miR-298, hsa-miR-29a-3p, hsa-miR-302a-3p, hsa-miR-302b-3p, hsa-miR-302c-3p, hsa-miR-302d-3p, hsa-miR-302e, hsa-miR-302f, hsa-miR-30a-5p, hsa-miR-3170, hsa-miR-3176, hsa-miR-3179, hsa-miR-3187-3p,
hsa-miR-3190-5p, hsa-miR-320c, hsa-miR-331-3p, hsa-miR-335-5p, hsa-miR-34a-5p, hsa-miR-34b-3p, hsa-miR-361-5p, hsa-miR-3614-5p, hsa-miR-3622a-5p, hsa-miR-365a-3p, hsa-miR-3663-5p, hsa-miR-3664-3p, hsa-miR-3671, hsa-miR-371a-5p, hsa-miR-371b-5p, hsa-miR-372-3p, hsa-miR-372-5p, hsa-miR-373-3p, hsa-miR-373-5p, hsa-miR-378a-5p, hsa-miR-3918, hsa-miR-3922-3p, hsa-miR-3926, hsa-miR-3929, hsa-miR-4269,
hsa-miR-4279, hsa-miR-4284, hsa-miR-4294, hsa-miR-4312, hsa-miR-4316, hsa-miR-4433a-3p, hsa-miR-4435, hsa-miR-4455, hsa-miR-4456, hsa-miR-4458, hsa-miR-4478, hsa-miR-4500, hsa-miR-4506, hsa-miR-4512, hsa-miR-4645-5p, hsa-miR-4649-3p, hsa-miR-4673, hsa-miR-4695-5p, hsa-miR-4701-3p, hsa-miR-4701-5p, hsa-miR-4713-5p, hsa-miR-4716-5p, hsa-miR-4722-3p, hsa-miR-4722-5p, hsa-miR-4726-3p,
hsa-miR-4731-5p, hsa-miR-4755-3p, hsa-miR-4757-5p, hsa-miR-4763-3p, hsa-miR-4768-3p, hsa-miR-4772-3p, hsa-miR-4781-3p, hsa-miR-485-5p, hsa-miR-494-3p, hsa-miR-498-5p, hsa-miR-504-5p, hsa-miR-5089-5p, hsa-miR-510-5p, hsa-miR-512-3p, hsa-miR-513c-5p, hsa-miR-514b-5p, hsa-miR-519d-3p, hsa-miR-520a-3p, hsa-miR-520b-3p, hsa-miR-520c-3p, hsa-miR-520d-3p, hsa-miR-520e-3p, hsa-miR-520g-3p, hsa-miR-520h, hsa-miR-526b-3p,
hsa-miR-532-3p, hsa-miR-548s, hsa-miR-555, hsa-miR-5588-3p, hsa-miR-5589-5p, hsa-miR-564, hsa-miR-5690, hsa-miR-582-5p, hsa-miR-588, hsa-miR-6076, hsa-miR-609, hsa-miR-6131, hsa-miR-6132, hsa-miR-616-5p, hsa-miR-619-5p, hsa-miR-622, hsa-miR-624-3p, hsa-miR-646, hsa-miR-6506-5p, hsa-miR-6511b-5p, hsa-miR-665, hsa-miR-6715b-5p, hsa-miR-6727-3p, hsa-miR-6736-5p, hsa-miR-6741-5p,
hsa-miR-6744-3p, hsa-miR-6746-5p, hsa-miR-6747-3p, hsa-miR-6764-5p, hsa-miR-6771-5p, hsa-miR-6772-5p, hsa-miR-6778-3p, hsa-miR-6797-3p, hsa-miR-6808-5p, hsa-miR-6811-5p, hsa-miR-6814-5p, hsa-miR-6819-3p, hsa-miR-6836-5p, hsa-miR-6840-3p, hsa-miR-6843-3p, hsa-miR-6848-3p, hsa-miR-6855-5p, hsa-miR-6877-3p, hsa-miR-6878-3p, hsa-miR-6884-5p, hsa-miR-6890-3p, hsa-miR-6890-5p, hsa-miR-6893-5p, hsa-miR-6894-5p, hsa-miR-7-5p,
hsa-miR-7160-5p, hsa-miR-7162-3p, hsa-miR-766-3p, hsa-miR-7977, hsa-miR-8057, hsa-miR-891b, hsa-miR-93-3p, hsa-miR-93-5p, hsa-miR-933, hsa-miR-940, hsa-miR-98-5p
